chemical compound accumulation: increased (palmitoyl ethanolamide)
Saccharomyces cerevisiae S288C, Saccharomyces Genome Database phenotype annotations

Parent terms: is a chemical compound accumulation: increased

Genes whose perturbation gives this phenotype (1):
- YJU3 (acylglycerol lipase): null, classical genetics, hydrolysis is reduced by 49% in mutant cells PMID:19529773
